# WD40-repeat domain binding

Organism: Bos taurus
Source: Gene Ontology annotations
Aspect: molecular function
Evidence codes: IEA electronic annotation; ISS sequence or structural similarity

Binding to a WD40 repeat domain of a protein. The WD40 repeat is a short structural motif of approximately 40 amino acids, often terminating in a tryptophan-aspartic acid (W-D) dipeptide. Several of these repeats are combined to form a type of protein domain called the WD domain.

Genes annotated directly (1):
- CDC5L (cell division cycle 5 like): enables, ISS; IEA

Genes annotated directly: enables, IEA (4):
- CCT6A (chaperonin containing TCP1 subunit 6A)
- MAP1S (microtubule associated protein 1S)
- MYB (MYB proto-oncogene, transcription factor)
- USP47 (ubiquitin specific peptidase 47)

Identifier: GO:0071987
Synonyms: beta-transducin repeat domain binding; WD domain binding
Parent terms: is a protein domain specific binding
